Organism: Saccharomyces cerevisiae S288C
Source: Gene Ontology annotations
Aspect: biological process
Evidence codes: IBA biological aspect of ancestor; IEA electronic annotation; IGI genetic interaction; IMP mutant phenotype

Genes annotated directly (8):
- GPB2 (Gpb2p): involved in, IGI with GPB1 PMID:12150916; IMP PMID:12150916; IBA
- GPR1 (Gpr1p): involved in, IGI with GPA2 PMID:10361302; IGI with SCH9 PMID:10361302; IMP PMID:10361302; IMP PMID:15494315; 1 more
- GPB1 (Gpb1p): involved in, IMP PMID:12150916; IBA
- SNF3 (glucose sensor): involved in, IMP PMID:9564039; IEA
- YCK2 (serine/threonine protein kinase YCK2): involved in, IGI with YCK1, RGT2 PMID:27630263; IEA
- RGT2 (glucose sensor): involved in, IMP PMID:9564039; IEA
- GPA2 (guanine nucleotide-binding protein subunit alpha): involved in, IGI with GPR1 PMID:10361302; IGI with RAS2 PMID:2830616; IMP PMID:2830616; IMP PMID:9628870
- YCK1 (serine/threonine protein kinase YCK1): involved in, IGI with RGT2, YCK2 PMID:27630263; IEA

GO term: glucose mediated signaling pathway
The process in which a change in the level of mono- and disaccharide glucose trigger the expression of genes controlling metabolic and developmental processes.
Identifier: GO:0010255
Synonyms: glucose mediated signalling
Parent terms: is a hexose mediated signaling; part of cellular response to glucose stimulus
